Set: Lansoprazole
Species: Homo sapiens
Database: Harmonizome dataset DrugBank Drug Targets
Description: A sulfoxide that has formula C16H14F3N3O2S. (Chemical Entities of Biological Interest Ontology, CHEBI_6375)
Link: http://www.drugbank.ca/drugs/DB00448
Set type: drug
Association: protein-drug associations by manual literature curation
Measurement: association by literature curation

Genes (13):
ABCG2 CYP1A1 CYP2C19 CYP2D6 CYP2C9 CYP2C18 CYP3A4 CYP1B1 CYP1A2 CYP2C8 ATP4A CYP4A11 ABCB1
